congenital hemolytic anemia
Caenorhabditis elegans, Alliance of Genome Resources disease annotations

Hemolytic anemia due to various intrinsic defects of the erythrocyte.

Identifier: DOID:589
Synonyms: ANEMIA, NEONATAL HEMOLYTIC, FATAL AND NEAR-FATAL; congenital hemolytic anaemia; congenital hemolytic anemias; FAMILIAL HEMOLYTIC ANEMIA; hereditary hemolytic anaemia; Hereditary Hemolytic Anemia
Parent terms: is a physical disorder; is a hemolytic anemia
Child terms with annotated genes: overhydrated hereditary stomatocytosis (2); dehydrated hereditary stomatocytosis (4); hereditary spherocytosis (9); congenital dyserythropoietic anemia (6); hereditary elliptocytosis (5); hemoglobinopathy (71); congenital nonspherocytic hemolytic anemia (15); glucosephosphate dehydrogenase deficiency (2)
Evidence codes: IEA electronic annotation

Associated genes (7):
- abts-4 (Anion exchange protein): implicated via orthology, IEA based on SLC4A1 (Hsa)
- glb-14 (Globin domain-containing protein): implicated via orthology, IEA based on HBB (Hsa)
- glb-34 (Globin domain-containing protein): implicated via orthology, IEA based on HBB (Hsa)
- gpi-1 (Glucose-6-phosphate isomerase): implicated via orthology, IEA based on GPI (Hsa)
- gsr-1 (Glutathione reductase, mitochondrial): marker via orthology, IEA based on GSR (Hsa)
- rhr-1 (Ammonium transporter AmtB-like domain-containing protein): implicated via orthology, IEA based on RHCE (Hsa)
- rhr-2 (Ammonium transporter AmtB-like domain-containing protein): implicated via orthology, IEA based on RHCE (Hsa)

Further genes annotated to more specific terms (93):
abts-1, abts-2, abts-3, add-1, add-2, aman-2, bcl-11, cat-4, cyk-1, cyk-4, cyp-23A1, cyp-33A1, cyp-33B1, cyp-33C1, cyp-33C11, cyp-33C12, cyp-33C2, cyp-33C3, cyp-33C4, cyp-33C5, cyp-33C6, cyp-33C7, cyp-33C8, cyp-33C9, cyp-33D1,
cyp-33D3, cyp-33E1, cyp-33E2, cyp-34A1, cyp-34A10, cyp-34A2, cyp-34A5, cyp-34A6, cyp-34A7, cyp-34A8, cyp-34A9, cyp-35A1, cyp-35A2, cyp-35A3, cyp-35A4, cyp-35A5, cyp-35B1, cyp-35B2, cyp-35B3, cyp-35C1, cyp-35D1, cyp-36A1, cytb-5.1, dach-1, dhcr-7,
elt-1, F25B5.3, F38B2.4, frm-1, gcs-1, gpx-3, gspd-1, gss-1, gst-10, gst-23, hbs-1, hpo-19, hxk-2, hxk-3, kcnl-1, kcnl-3, kcnl-4, lpin-1, mec-6, mthf-1, pezo-1, poml-2, poml-3, poml-4, pyk-1,
pyk-2, R166.3, scav-1, scav-2, scav-3, scav-4, scav-5, scav-6, sec-23, spc-1, T05H4.4, tpi-1, trt-1, unc-44, unc-70, vab-1, xnp-1, zen-4
